NOD-like receptor signaling pathway
Gallus gallus, miEAA, KEGG mature

microRNAs (2):
gga-miR-16-5p, gga-miR-130a-3p
